positive regulation of RNA splicing (GO:0033120)
Danio rerio, FishEnrichr library GO Biological Process GeneRIF Predicted zscore

Set type: genes predicted for the term from their co-expression with genes already linked to it

Genes (59):
agt, aldh1l1, angptl1a, angptl3, ar, cat, cdo1, cldn15lb, dio1, dio2, eepd1, elovl2, elovl5, esr2a, esr2b, ezra, f10, foxa2, gcgra, ghrb, gpx4a, hamp, hnf1ba, hsd17b4, igf1,
igfbp2a, ihha, kcng4b, leg1.1, leg1.2, maptb, mboat4, met, mif, nmu, ocrl, park7, pdcd4b, pgrmc1, phox2bb, pllp, ptger4a, rbp4, rln1, rpl36, shbg, sigirr, slc12a3, slc16a7, slco1d1,
sod1, tfa, tfr2, th2, tm4sf4, tm4sf5, uqcrb, vegfd, vtg1
